ventral ganglion
Caenorhabditis elegans, WormBase anatomy annotations

ganglion lies beside the nerve ring in the head, just anterior of the retrovesicular ganglion. It contains about 20 interneuron and motorneuron cell bodies that all send their neuronal processes into the ring. The cell bodies are divided into two groups by the intrusion of the excretory duct and canal. The cells are bounded by a basal lamina which physically separates them from the lateral ganglion even though they are adjacent to one another. 

Identifier: WBbt:0005298
Parent terms: is a head ganglion
Child terms with annotated genes: ventral ganglion (post) (1805); ventral ganglion (ant) (2441)
Further genes annotated only to more specific terms: 3167

Genes expressed here (19):
- arrd-15 (Arrestin C-terminal-like domain-containing protein;Arrestin domain-containing protein 15): partial, WBPaper00002318
- C54D10.5 (G-protein coupled receptors family 1 profile domain-containing protein): partial, WBPaper00050558
- cam-1 (Tyrosine-protein kinase receptor cam-1): partial, WBPaper00003851
- ceh-32 (Homeobox protein ceh-32): partial, WBPaper00004825
- daf-1 (Cell surface receptor daf-1): partial, WBPaper00004282
- daf-4 (Cell surface receptor daf-4;Serine/threonine-protein kinase receptor;receptor protein serine/threonine kinase): WBPaper00004282
- egl-44 (TEA domain-containing protein;Transcription enhancer factor-like protein egl-44): WBPaper00004624
- gpa-2 (Guanine nucleotide-binding protein alpha-2 subunit): partial, WBPaper00024365
- mek-1 (Dual specificity mitogen-activated protein kinase kinase mek-1): WBPaper00004381
- nhx-5 (Sodium/hydrogen exchanger): WBPaper00005421
- nmgp-1 (Neuronal Membrane GlycoProtein): WBPaper00062210
- pes-7 (Calponin-homology (CH) domain-containing protein): WBPaper00001752
- pkc-1 (Protein kinase C;Protein kinase C-like 1B): WBPaper00001919
- qui-1 (Protein qui-1): WBPaper00006481
- skn-1 (BZIP domain-containing protein;Protein skinhead-1): WBPaper00051176
- tba-1 (Tubulin alpha chain): WBPaper00002176
- tyra-3 (G-protein coupled receptors family 1 profile domain-containing protein): uncertain, WBPaper00038234
- unc-87 (Protein unc-87): partial, WBPaper00046489
- ZK643.5 (uncharacterized protein): WBPaper00002318

Genes expressed here: partial, WBPaper00053510 (12):
sra-11 srab-3 srh-100 srh-270 sri-36 srj-13 srj-25 srm-1 sru-8 srx-17 str-236 str-247

Genes expressed here: uncertain, WBPaper00053510 (5):
- srg-39 (Serpentine receptor class gamma)
- srg-4 (Serpentine receptor class gamma-4)
- srt-68 (Serpentine Receptor, class T)
- srt-8 (Serpentine Receptor, class T)
- srz-54 (Serpentine Receptor, class Z)
